Relations of Homo sapiens H3C11 in curated interaction databases, through Pathway Commons (part 2 of 2)

H3C11 interacts with NCBP1 (BioGRID) [PMID 36089195]; NCBP3 (BioGRID) [PMID 34079125, 36089195]; NCOR1 (BioGRID) [PMID 12840002]; NELFB (IntAct/BioGRID) [PMID 29568061, 36089195]; NEPNP (BioGRID) [PMID 26527279]; NFATC2IP (BioGRID) [PMID 36089195]; NFE2L2 (BioGRID) [PMID 31687081]; NFIA (IntAct/BioGRID) [PMID 29568061]; NFIC (IntAct/BioGRID) [PMID 29568061]; NFRKB (BioGRID) [PMID 36089195]; NHP2 (BioGRID) [PMID 36089195]; NIP7 (IntAct/BioGRID) [PMID 29568061]; NIPBL (BioGRID) [PMID 34079125, 36089195]; NKAPD1 (BioGRID) [PMID 36089195]; NKX2-1 (BioGRID) [PMID 36089195]; NMNAT1 (BioGRID) [PMID 36089195]; NOC2L (IntAct) [PMID 16322561]; NOC3L (IntAct/BioGRID) [PMID 29568061]; NOL4 (BioGRID) [PMID 36089195]; NOL6 (IntAct/BioGRID) [PMID 29568061]; NOL7 (BioGRID) [PMID 36089195]; NOP14 (BioGRID) [PMID 36089195]; NOP2 (IntAct/BioGRID) [PMID 29568061, 36089195]; NOP58 (BioGRID) [PMID 36089195]; NPAT (BioGRID) [PMID 36089195].
H3C11 interacts with NPM1 (IntAct/DIP/BioGRID) [PMID 16107701, 18259216, 20080577, 25349213, 26527279, 29568061 and 1 more]; NR1H4 (BioGRID) [PMID 15471871]; NR2C1 (BioGRID) [PMID 36089195]; NR2C2 (BioGRID) [PMID 30463901, 36089195]; NR3C1 (BioGRID) [PMID 27803151]; NSD1 (BioGRID) [PMID 25494638, 26912663, 34079125, 36089195]; NSD2 (IntAct/BioGRID) [PMID 19481544, 25281560, 25494638, 26912663, 34079125, 34271259 and 1 more]; NSD3 (BioGRID) [PMID 25494638, 26912663, 33361816, 34079125, 34271259, 36089195]; NSL1 (BioGRID) [PMID 36089195]; NSMCE1 (BioGRID) [PMID 36089195]; NSRP1 (IntAct/BioGRID) [PMID 26527279, 29568061]; NUDCD2 (IntAct/BioGRID) [PMID 29568061]; NUMA1 (IntAct/BioGRID) [PMID 29568061, 34079125, 36089195]; NUPR1 (BioGRID) [PMID 32780723]; NUSAP1 (IntAct/BioGRID) [PMID 25281560, 29568061, 34079125, 36089195]; NXF1 (BioGRID) [PMID 29395067]; ORC2 (IntAct/BioGRID) [PMID 29568061, 36089195]; ORC4 (BioGRID) [PMID 36089195]; ORC5 (BioGRID) [PMID 36089195]; OTUD4 (BioGRID) [PMID 26527279]; PABPC1 (BioGRID) [PMID 26527279]; PAF1 (BioGRID) [PMID 22451921]; PAK1 (BioGRID) [PMID 12151336]; PALB2 (BioGRID) [PMID 22193777, 32041954]; PARN (BioGRID) [PMID 29395067].
H3C11 interacts with PARP1 (IntAct/DIP/BioGRID) [PMID 20080577, 20504901, 24463511, 28190768, 29568061, 32937373 and 3 more]; PARP10 (BioGRID) [PMID 15674325]; PARP2 (IntAct/BioGRID) [PMID 25281560, 28190768, 28514442, 33961781]; PAX5 (BioGRID) [PMID 31941781]; PAXIP1 (BioGRID) [PMID 17925232]; PBRM1 (IntAct/BioGRID) [PMID 20368734, 25281560, 26527279, 29568061, 34079125, 36089195]; PCGF1 (IntAct/BioGRID) [PMID 25281560, 36089195]; PCGF6 (IntAct/BioGRID) [PMID 29568061, 36089195]; PCM1 (BioGRID) [PMID 26496610]; PCNA (BioGRID) [PMID 26527279, 33029857]; PCNP (BioGRID) [PMID 26527279]; PCYT1A (BioGRID) [PMID 36089195]; PDHA1 (IntAct/BioGRID) [PMID 29128334]; PDS5A (IntAct/BioGRID) [PMID 29568061, 36089195]; PDS5B (IntAct/BioGRID) [PMID 29568061, 36089195]; PELP1 (BioGRID) [PMID 15456770, 20442285, 20448663]; PES1 (IntAct/BioGRID) [PMID 29568061, 36089195]; PEX1 (IntAct) [PMID 32814053]; PFKFB2 (BioGRID) [PMID 26527279]; PFKFB3 (BioGRID) [PMID 26527279]; PHC1 (BioGRID) [PMID 36089195]; PHC3 (BioGRID) [PMID 36089195]; PHF1 (BioGRID) [PMID 21167174, 29846670]; PHF10 (BioGRID) [PMID 26527279]; PHF12 (BioGRID) [PMID 36089195].
H3C11 interacts with PHF14 (BioGRID) [PMID 36089195]; PHF19 (BioGRID) [PMID 23104054]; PHF2 (BioGRID) [PMID 36089195]; PHF20 (IntAct/BioGRID) [PMID 16415788, 22449972, 33097091]; PHF20L1 (IntAct) [PMID 16415788]; PHF3 (IntAct/BioGRID) [PMID 29568061, 36089195]; PHF5A (BioGRID) [PMID 26527279]; PHF8 (IntAct/BioGRID) [PMID 20208542, 20346720, 20421419, 20531378, 20548336, 20622853 and 2 more]; PHIP (IntAct/BioGRID) [PMID 25281560, 31911655, 34079125, 36089195]; PHKG2 (IntAct) [PMID 26496610]; PIAS1 (BioGRID) [PMID 34537242, 36089195]; PIAS2 (BioGRID) [PMID 36089195]; PIAS4 (BioGRID) [PMID 36089195]; PIGK (BioGRID) [PMID 36089195]; PIKFYVE (BioGRID) [PMID 26157143]; PIN4 (BioGRID) [PMID 36089195]; PINX1 (IntAct/BioGRID) [PMID 25281560, 29568061, 36089195]; PITX1 (BioGRID) [PMID 36089195]; PKM (IntAct) [PMID 24606918]; PMF1 (BioGRID) [PMID 36089195]; PMS1 (BioGRID) [PMID 36089195]; POGZ (IntAct/BioGRID) [PMID 29568061, 36089195]; POLA1 (IntAct/BioGRID) [PMID 29568061, 30104407]; POLD2 (IntAct/BioGRID) [PMID 29568061]; POLD3 (IntAct/BioGRID) [PMID 29568061].
H3C11 interacts with POLDIP2 (IntAct/BioGRID) [PMID 29568061]; POLR1E (BioGRID) [PMID 36089195]; POLR1G (IntAct/BioGRID) [PMID 29568061]; POP1 (IntAct/BioGRID) [PMID 29568061]; POU2F1 (BioGRID) [PMID 36089195]; PPIE (IntAct) [PMID 20541251]; PPIL1 (IntAct/BioGRID) [PMID 29568061]; PPIL2 (IntAct/BioGRID) [PMID 29568061]; PPM1B (BioGRID) [PMID 26527279]; PPM1D (BioGRID) [PMID 23828041]; PPM1G (IntAct/BioGRID) [PMID 29568061]; PPP1CA (BioGRID) [PMID 23828041]; PPP1CB (BioGRID) [PMID 23828041]; PQBP1 (IntAct/BioGRID) [PMID 29568061]; PRC1 (IntAct/BioGRID) [PMID 25281560]; PRDM15 (BioGRID) [PMID 36089195]; PRDM16 (BioGRID) [PMID 30462309]; PRDM2 (BioGRID) [PMID 15964548, 36089195]; PRDM6 (BioGRID) [PMID 16537907]; PRELID3A (BioGRID) [PMID 26527279]; PRIM1 (IntAct/BioGRID) [PMID 29568061]; PRKACB (BioGRID) [PMID 34244791]; PRKCA (BioGRID) [PMID 20228790]; PRKCB (IntAct/DIP/BioGRID) [PMID 20228790]; PRKDC (IntAct/DIP/BioGRID) [PMID 20080577, 20504901, 22404984, 24463511, 26527279, 29568061].
H3C11 interacts with PRKN (IntAct) [PMID 32814053]; PRMT1 (BioGRID) [PMID 22451921]; PRMT5 (BioGRID) [PMID 14559996, 15485929, 15670829, 22231400, 26527279, 35046516]; PRMT7 (BioGRID) [PMID 22231400]; PRPF3 (IntAct/BioGRID) [PMID 26527279, 29568061]; PRPF31 (BioGRID) [PMID 26527279, 36089195]; PRPF4 (BioGRID) [PMID 26527279]; PRRC2A (BioGRID) [PMID 26527279]; PSEN1 (IntAct) [PMID 32814053]; PSEN2 (IntAct) [PMID 32814053]; PSIP1 (IntAct/BioGRID) [PMID 9865721, 26912663, 29568061, 34079125]; PSMB3 (IntAct/BioGRID) [PMID 29568061]; PSMD4 (BioGRID) [PMID 26527279]; PTBP2 (BioGRID) [PMID 36089195]; PTCD3 (IntAct/BioGRID) [PMID 29568061]; PTPN6 (BioGRID) [PMID 35938192]; PUM3 (BioGRID) [PMID 36089195]; PUS7 (IntAct/BioGRID) [PMID 29568061]; PWP1 (IntAct/BioGRID) [PMID 29568061]; PWWP2A (BioGRID) [PMID 36089195]; PWWP3B (BioGRID) [PMID 26912663]; PXN (BioGRID) [PMID 34079125]; QSER1 (BioGRID) [PMID 36089195]; RAB11A (BioGRID) [PMID 37232246]; RAB14 (BioGRID) [PMID 36089195].
H3C11 interacts with RAB3B (BioGRID) [PMID 34079125]; RAC1 (BioGRID) [PMID 19961560, 36089195]; RACGAP1 (IntAct/BioGRID) [PMID 29568061, 34079125, 36089195]; RACK1 (BioGRID) [PMID 20410295]; RAD18 (IntAct/BioGRID) [PMID 24981860, 29568061, 36089195]; RAD21 (IntAct/BioGRID) [PMID 26527279, 29568061]; RAD23A (BioGRID) [PMID 36089195]; RAD23B (IntAct/BioGRID) [PMID 25281560, 36089195]; RAD50 (IntAct/BioGRID) [PMID 26527279, 29568061]; RAD51B (IntAct/HPRD) [PMID 14595808]; RAD54B (BioGRID) [PMID 36089195]; RADX (BioGRID) [PMID 36089195]; RAG1 (BioGRID) [PMID 21256161]; RAI1 (BioGRID) [PMID 36089195]; RALBP1 (IntAct/BioGRID) [PMID 31980649]; RALY (BioGRID) [PMID 24981860, 26527279]; RAN (IntAct/BioGRID) [PMID 21179020, 26527279]; RARA (BioGRID) [PMID 16107701, 18259216, 20080577, 25349213, 26527279, 29568061 and 1 more]; RB1 (BioGRID) [PMID 36089195]; RBBP4 (IntAct/DIP/BioGRID) [PMID 11850410, 14718166, 16622419, 16728976, 19410544, 19410545 and 9 more]; RBBP5 (IntAct/BioGRID) [PMID 29568061, 36089195]; RBBP7 (IntAct/DIP/BioGRID) [PMID 16622419, 19410544, 20080577, 25330109, 26527279, 29263092 and 2 more]; RBM10 (BioGRID) [PMID 26527279]; RBM17 (BioGRID) [PMID 26527279]; RBM25 (BioGRID) [PMID 26527279].
H3C11 interacts with RBM28 (IntAct/BioGRID) [PMID 29568061]; RBM34 (IntAct/BioGRID) [PMID 29568061, 34079125, 36089195]; RBMX2 (BioGRID) [PMID 36089195]; RBPJ (BioGRID) [PMID 36089195, 36129980]; RC3H1 (BioGRID) [PMID 30209976]; RCC1 (BioGRID) [PMID 20347844]; RCC2 (IntAct/BioGRID) [PMID 29568061]; RCHY1 (BioGRID) [PMID 34091597]; RCL1 (BioGRID) [PMID 26527279, 36089195]; RCOR1 (IntAct/BioGRID) [PMID 16079794, 17529991]; RECQL (IntAct/BioGRID) [PMID 25281560, 36089195]; RECQL5 (IntAct/BioGRID) [PMID 25281560, 36089195]; REEP5 (BioGRID) [PMID 34079125]; RET (IntAct/BioGRID) [PMID 26496610]; REXO4 (BioGRID) [PMID 34079125, 36089195]; RFC1 (IntAct/BioGRID) [PMID 25281560, 29568061, 34079125, 36089195]; RFC2 (IntAct/BioGRID) [PMID 29568061, 36089195]; RFC3 (IntAct/BioGRID) [PMID 29568061, 36089195]; RFC4 (IntAct/BioGRID) [PMID 29568061, 36089195]; RFC5 (IntAct/BioGRID) [PMID 29568061, 36089195]; RFX5 (IntAct/BioGRID) [PMID 25281560, 29568061, 36089195]; RFXANK (BioGRID) [PMID 36089195]; RFXAP (IntAct/BioGRID) [PMID 29568061]; RIF1 (IntAct/BioGRID) [PMID 29568061, 34079125, 36089195]; RING1 (BioGRID) [PMID 36089195].
H3C11 interacts with RIOK1 (BioGRID) [PMID 21081503]; RIOX2 (BioGRID) [PMID 31165872, 36089195]; RLF (IntAct/BioGRID) [PMID 25281560, 34079125, 36089195]; RNASEH2A (IntAct/BioGRID) [PMID 29568061]; RNASEH2B (IntAct/BioGRID) [PMID 29568061]; RNASEH2C (BioGRID) [PMID 36089195]; RNF11 (IntAct) [PMID 32814053]; RNF138 (BioGRID) [PMID 32451438]; RNF168 (BioGRID) [PMID 36089195]; RNF169 (IntAct/BioGRID) [PMID 25281560, 36089195]; RNF2 (IntAct/BioGRID) [PMID 29568061, 36089195]; RNF220 (BioGRID) [PMID 36089195]; RNF4 (BioGRID) [PMID 29180619]; RPA1 (BioGRID) [PMID 28107649, 34079125, 36089195]; RPA2 (BioGRID) [PMID 28107649, 34079125]; RPL10 (IntAct) [PMID 26496610]; RPL10A (IntAct/BioGRID) [PMID 29568061]; RPL13 (IntAct/BioGRID) [PMID 29568061]; RPL13A (IntAct/BioGRID) [PMID 29568061]; RPL14 (BioGRID) [PMID 26527279]; RPL17 (BioGRID) [PMID 26527279]; RPL19 (IntAct/BioGRID) [PMID 26527279, 29568061]; RPL24 (BioGRID) [PMID 26527279]; RPL26 (BioGRID) [PMID 26527279]; RPL27 (BioGRID) [PMID 26527279].
H3C11 interacts with RPL27A (BioGRID) [PMID 26527279]; RPL29 (IntAct/BioGRID) [PMID 26527279, 29568061]; RPL3 (IntAct/BioGRID) [PMID 29568061]; RPL31 (IntAct/BioGRID) [PMID 26527279, 29568061]; RPL32 (IntAct/BioGRID) [PMID 26527279, 29568061]; RPL35 (BioGRID) [PMID 26527279]; RPL36 (BioGRID) [PMID 26527279]; RPL36A (IntAct/BioGRID) [PMID 29568061]; RPL37A (BioGRID) [PMID 26527279]; RPL39 (IntAct/BioGRID) [PMID 26527279, 29568061]; RPL5 (IntAct/BioGRID) [PMID 29568061]; RPL6 (BioGRID) [PMID 30598506]; RPL7A (BioGRID) [PMID 26527279]; RPL8 (IntAct/BioGRID) [PMID 29568061]; RPN1 (BioGRID) [PMID 34079125]; RPN2 (BioGRID) [PMID 34079125]; RPP30 (IntAct) [PMID 29568061]; RPS10 (BioGRID) [PMID 26527279]; RPS12 (BioGRID) [PMID 26527279]; RPS14 (BioGRID) [PMID 26527279]; RPS17 (BioGRID) [PMID 26527279]; RPS18 (BioGRID) [PMID 26527279]; RPS20 (BioGRID) [PMID 26527279]; RPS21 (BioGRID) [PMID 26527279]; RPS26 (BioGRID) [PMID 26527279].
H3C11 interacts with RPS27A (BioGRID) [PMID 26527279, 33961781]; RPS28 (BioGRID) [PMID 26527279]; RPS6KA3 (IntAct/BioGRID) [PMID 10436156, 31980649]; RPS6KA5 (BioGRID) [PMID 15010469]; RPS7 (BioGRID) [PMID 26527279]; RPS9 (IntAct/BioGRID) [PMID 29568061]; RRBP1 (IntAct/BioGRID) [PMID 29568061]; RREB1 (BioGRID) [PMID 36089195]; RRP12 (IntAct/BioGRID) [PMID 29568061]; RRP15 (BioGRID) [PMID 36089195]; RRP1B (IntAct/BioGRID) [PMID 29568061, 36089195]; RSBN1 (IntAct/BioGRID) [PMID 29568061]; RSBN1L (IntAct/BioGRID) [PMID 29568061]; RSF1 (IntAct/BioGRID) [PMID 25281560, 28855339, 33961781, 34079125, 34786730, 36089195]; RSL1D1 (IntAct/BioGRID) [PMID 29568061]; RTF2 (IntAct/BioGRID) [PMID 29568061]; RUVBL1 (IntAct) [PMID 24463511, 29643506]; RUVBL2 (IntAct) [PMID 24463511, 29643506]; S100A6 (IntAct/BioGRID) [PMID 29568061]; SAMD1 (BioGRID) [PMID 36089195]; SARNP (IntAct/BioGRID) [PMID 29568061, 34079125]; SART1 (BioGRID) [PMID 26527279]; SATB1 (BioGRID) [PMID 36089195]; SBNO1 (BioGRID) [PMID 36089195]; SCAF11 (BioGRID) [PMID 36089195].
H3C11 interacts with SCMH1 (BioGRID) [PMID 36089195]; SCML2 (BioGRID) [PMID 36089195]; SDAD1 (IntAct/BioGRID) [PMID 29568061]; SENP6 (IntAct/BioGRID) [PMID 29568061]; SENP7 (BioGRID) [PMID 36089195]; SERBP1 (BioGRID) [PMID 26527279]; SET (IntAct/BioGRID) [PMID 15100215, 19358706, 29568061]; SETD1A (BioGRID) [PMID 19410543, 23453808, 23870121]; SETD1B (BioGRID) [PMID 17355966, 23870121]; SETD2 (BioGRID) [PMID 16118227, 27528607]; SETD7 (IntAct/BioGRID) [PMID 11779497, 12540855, 15525938, 16415881, 22403242]; SETDB1 (BioGRID/HPRD) [PMID 11252719, 11791185, 21243721, 32451438]; SETX (BioGRID) [PMID 36089195]; SF3A1 (BioGRID) [PMID 26527279]; SF3A2 (BioGRID) [PMID 26527279]; SF3A3 (BioGRID) [PMID 26527279]; SF3B1 (BioGRID) [PMID 26527279, 29764937]; SF3B2 (BioGRID) [PMID 26527279, 29764937]; SF3B3 (BioGRID) [PMID 26527279]; SF3B5 (BioGRID) [PMID 26527279]; SFMBT1 (BioGRID) [PMID 17599839]; SGF29 (IntAct) [PMID 21685874]; SGO1 (BioGRID) [PMID 36089195]; SGO2 (BioGRID) [PMID 36089195]; SH3GLB1 (IntAct) [PMID 32814053].
H3C11 interacts with SHCBP1 (IntAct/BioGRID) [PMID 29568061]; SHLD3 (IntAct) [PMID 29656893]; SHPRH (IntAct/BioGRID) [PMID 25281560, 28400511, 31434570, 34079125, 36089195]; SIN3A (IntAct/BioGRID) [PMID 29568061, 36089195]; SIN3B (BioGRID) [PMID 36089195]; SIRT1 (BioGRID) [PMID 19270680]; SIRT2 (BioGRID) [PMID 19270680, 19801601]; SIRT3 (BioGRID) [PMID 29136592]; SIRT6 (BioGRID) [PMID 34750509]; SIRT7 (BioGRID) [PMID 16618798]; SKIC8 (BioGRID) [PMID 22451921]; SLAIN2 (BioGRID) [PMID 26527279]; SLC16A11 (IntAct) [PMID 28666119]; SLC7A5 (BioGRID) [PMID 26944194]; SLFN11 (BioGRID) [PMID 33536335, 33863777]; SLX9 (BioGRID) [PMID 36089195]; SMARCA1 (IntAct/BioGRID) [PMID 16728976, 29568061, 34079125, 36089195]; SMARCA2 (BioGRID) [PMID 20011120]; SMARCA4 (BioGRID) [PMID 15616580, 20011120, 26527279, 34079125, 36089195]; SMARCA5 (IntAct/BioGRID) [PMID 11691835, 15616580, 23319141, 29568061, 34079125, 36089195]; SMARCAD1 (BioGRID) [PMID 36089195]; SMARCB1 (IntAct/BioGRID) [PMID 31759698, 36089195]; SMARCC1 (BioGRID) [PMID 26527279, 36089195]; SMARCC2 (IntAct/BioGRID) [PMID 26527279, 29568061, 34079125, 36089195]; SMARCD1 (BioGRID) [PMID 26527279].
H3C11 interacts with SMARCE1 (BioGRID) [PMID 26527279, 36089195]; SMC1A (IntAct/BioGRID) [PMID 26527279, 29568061, 36089195]; SMC3 (IntAct/BioGRID) [PMID 26527279, 29568061, 36089195]; SMC6 (IntAct/BioGRID) [PMID 25281560, 36089195]; SMCHD1 (IntAct/BioGRID) [PMID 25281560, 29568061, 34079125, 36089195]; SMU1 (IntAct/BioGRID) [PMID 29568061]; SNAI1 (IntAct/BioGRID) [PMID 20389281]; SNCA (IntAct/BioGRID) [PMID 32814053, 36634849]; SNRNP70 (BioGRID) [PMID 26527279, 29764937]; SNRPA (IntAct/BioGRID) [PMID 29568061]; SNRPA1 (BioGRID) [PMID 26527279]; SNRPC (BioGRID) [PMID 26527279]; SNRPD2 (BioGRID) [PMID 26527279]; SNRPD3 (BioGRID) [PMID 26527279]; SNRPG (IntAct/BioGRID) [PMID 29568061]; SNW1 (IntAct/BioGRID) [PMID 29568061]; SOX9 (BioGRID) [PMID 36089195]; SPAG7 (IntAct/BioGRID) [PMID 29568061]; SPATS2L (IntAct/BioGRID) [PMID 29568061]; SPDL1 (IntAct/BioGRID) [PMID 29568061]; SPEN (BioGRID) [PMID 34079125, 36089195]; SPHK2 (BioGRID) [PMID 19729656]; SPIN1 (BioGRID) [PMID 26527279]; SPINDOC (BioGRID) [PMID 26527279]; SPTAN1 (BioGRID) [PMID 26527279].
H3C11 interacts with SPTBN1 (BioGRID) [PMID 26527279]; SPTY2D1 (BioGRID) [PMID 33961781]; SQSTM1 (BioGRID) [PMID 34079125]; SRBD1 (IntAct/BioGRID) [PMID 25281560, 36089195]; SRCAP (IntAct/BioGRID) [PMID 24463511, 34079125, 36089195]; SRFBP1 (IntAct/BioGRID) [PMID 29568061]; SRP72 (IntAct/BioGRID) [PMID 29568061]; SRPK1 (BioGRID) [PMID 34079125]; SRRM1 (BioGRID) [PMID 36089195]; SRRM2 (BioGRID) [PMID 26527279]; SRSF7 (BioGRID) [PMID 26527279]; SSB (IntAct/BioGRID) [PMID 29568061]; SSBP1 (BioGRID) [PMID 26527279, 36089195]; SSR1 (BioGRID) [PMID 34079125]; SSRP1 (IntAct/BioGRID) [PMID 15616580, 24463511, 26527279, 28514442, 29568061, 33961781 and 1 more]; STAG1 (IntAct/BioGRID) [PMID 29568061, 36089195]; STAG2 (IntAct/BioGRID) [PMID 29568061, 36089195]; STAU1 (IntAct/BioGRID) [PMID 29568061]; STEEP1 (IntAct/BioGRID) [PMID 29568061, 36089195]; STK36 (BioGRID) [PMID 26527279]; STK38 (BioGRID) [PMID 26527279]; STK38L (BioGRID) [PMID 26527279]; SUMO3 (BioGRID) [PMID 36089195]; SUPT16H (IntAct/BioGRID) [PMID 24463511, 26527279, 28514442, 29568061, 33961781, 35320725 and 1 more]; SUPT20H (IntAct/BioGRID) [PMID 29568061].
H3C11 interacts with SUPT5H (BioGRID) [PMID 33961781]; SUPT6H (BioGRID) [PMID 26527279, 33961781]; SURF4 (BioGRID) [PMID 36089195]; SUV39H1 (IntAct/BioGRID/HPRD) [PMID 10949293, 11242053, 16409643, 16449642, 16858404, 33691908 and 1 more]; SUZ12 (IntAct/BioGRID) [PMID 24457600, 24981860, 34079125, 36089195]; SYNE3 (BioGRID) [PMID 34079125]; TADA2B (IntAct/BioGRID) [PMID 29568061]; TAF1 (IntAct/BioGRID) [PMID 14731392, 20393127, 29568061, 34056863, 36089195]; TAF15 (BioGRID) [PMID 8598932]; TAF1A (BioGRID) [PMID 15136563]; TAF1B (BioGRID) [PMID 15136563]; TAF2 (IntAct/BioGRID) [PMID 29568061]; TAF4 (IntAct/BioGRID) [PMID 26527279, 29568061]; TAF5 (IntAct/BioGRID) [PMID 29568061]; TAF6 (IntAct/BioGRID) [PMID 29568061]; TAF6L (IntAct/BioGRID) [PMID 29568061]; TAF9 (IntAct/BioGRID) [PMID 29568061]; TBL1XR1 (BioGRID) [PMID 36089195]; TBP (IntAct/BioGRID) [PMID 29568061]; TCF20 (BioGRID) [PMID 36089195]; TCOF1 (BioGRID) [PMID 26527279]; TDP2 (IntAct/BioGRID) [PMID 29568061]; TEAD1 (BioGRID) [PMID 36089195]; TECR (BioGRID) [PMID 36089195]; TFAP2A (BioGRID) [PMID 36089195].
H3C11 interacts with THAP7 (BioGRID) [PMID 15561719]; THBS1 (IntAct/BioGRID) [PMID 29568061]; THOC3 (BioGRID) [PMID 36089195]; THRAP3 (BioGRID) [PMID 26527279]; THYN1 (BioGRID) [PMID 36089195]; TIMELESS (BioGRID) [PMID 33961781, 36089195]; TLE3 (BioGRID) [PMID 28689657]; TLK1 (IntAct/BioGRID) [PMID 29568061]; TLK2 (BioGRID) [PMID 24981860]; TMA16 (BioGRID) [PMID 36089195]; TMA7 (IntAct/BioGRID) [PMID 29568061]; TMOD3 (BioGRID) [PMID 26527279]; TMPO (IntAct/BioGRID) [PMID 26527279, 29568061, 36089195]; TOMM70 (IntAct) [PMID 36217030]; TONSL (IntAct/BioGRID) [PMID 25281560, 26527279, 28514442, 29568061, 33961781]; TOP1 (IntAct/BioGRID) [PMID 20504901, 29568061, 34079125, 36089195]; TOP2A (BioGRID) [PMID 20504901, 34079125, 36089195]; TOP2B (BioGRID) [PMID 34079125, 36089195]; TOP3B (IntAct/BioGRID) [PMID 24981860]; TOPBP1 (BioGRID) [PMID 36089195]; TP53BP1 (IntAct/BioGRID) [PMID 16415788, 17190600]; TPM1 (IntAct/BioGRID) [PMID 29568061]; TPR (IntAct/BioGRID) [PMID 29568061]; TPX2 (IntAct/BioGRID) [PMID 29568061, 34079125, 36089195]; TRAF4 (BioGRID) [PMID 35895752].
H3C11 interacts with TRIM21 (BioGRID) [PMID 26527279]; TRIM24 (BioGRID) [PMID 21164480, 29021135, 29129908, 32677374, 34079125, 35332266 and 2 more]; TRIM28 (BioGRID) [PMID 20424263, 35969079]; TRIM29 (BioGRID) [PMID 26095369]; TRIM33 (BioGRID) [PMID 22196728, 36098557, 36430693]; TRIM36 (BioGRID) [PMID 34079125]; TRIM67 (BioGRID) [PMID 36215168]; TRIP12 (BioGRID) [PMID 34079125, 36089195]; TRIR (BioGRID) [PMID 36089195]; TRMT6 (BioGRID) [PMID 36089195]; TRMT61A (BioGRID) [PMID 36089195]; TRRAP (IntAct/BioGRID) [PMID 24463511, 29568061, 36089195]; TRUB1 (BioGRID) [PMID 36089195]; TSHZ3 (BioGRID) [PMID 36089195]; TSPYL5 (BioGRID) [PMID 35772497]; TSR1 (IntAct/BioGRID) [PMID 29568061, 36089195]; TSSK6 (BioGRID) [PMID 15870294]; TTR (IntAct) [PMID 32814053]; TUBA1B (BioGRID) [PMID 36089195]; U2SURP (BioGRID) [PMID 26527279]; UBB (IntAct) [PMID 21179020]; UBE2A (BioGRID) [PMID 24981860]; UBE2K (BioGRID) [PMID 32451438]; UBE2M (BioGRID) [PMID 28581483]; UBE2O (BioGRID) [PMID 36089195].
H3C11 interacts with UBN1 (IntAct/BioGRID) [PMID 24981860, 25281560, 29568061]; UBN2 (IntAct/BioGRID) [PMID 24981860, 25281560, 34079125]; UBR4 (IntAct/BioGRID) [PMID 29568061]; UBR7 (IntAct/BioGRID) [PMID 19410544, 25281560, 26527279, 28514442, 29568061, 30923315 and 4 more]; UBTF (BioGRID) [PMID 34079125, 36089195]; UHRF1 (IntAct/BioGRID/HPRD) [PMID 14993289, 17967883, 22064703, 22096602, 25281560, 29506131 and 12 more]; UHRF2 (BioGRID) [PMID 22064703, 28004105, 29506131, 34766381, 36089195]; UIMC1 (IntAct/BioGRID) [PMID 29568061, 36089195]; UNG (IntAct/BioGRID) [PMID 25281560, 36089195]; USP3 (IntAct/BioGRID) [PMID 25281560]; USP38 (BioGRID) [PMID 33240782]; USP39 (IntAct/BioGRID) [PMID 29568061, 36089195]; USP48 (IntAct/BioGRID) [PMID 25281560, 29568061, 33903120, 36089195]; USP7 (BioGRID) [PMID 32884836]; UTP3 (IntAct/BioGRID) [PMID 29568061]; UTP4 (BioGRID) [PMID 36089195]; VEZF1 (BioGRID) [PMID 36089195]; VPS72 (IntAct) [PMID 24463511]; VRK1 (IntAct/BioGRID) [PMID 25281560, 34079125, 36089195]; WAPL (IntAct/BioGRID) [PMID 29568061, 36089195]; WDR12 (BioGRID) [PMID 36089195]; WDR43 (BioGRID) [PMID 36089195]; WDR5 (IntAct/BioGRID) [PMID 15960974, 16600877, 16829959, 16829960, 16946699, 17041588 and 8 more]; WDR55 (IntAct/BioGRID) [PMID 29568061]; WDR70 (BioGRID) [PMID 36089195].
H3C11 interacts with WDR76 (IntAct/BioGRID) [PMID 25281560, 27248496, 31353912, 36089195]; WDR77 (BioGRID) [PMID 26527279]; WFS1 (IntAct) [PMID 32814053]; WIZ (IntAct/BioGRID) [PMID 29568061, 33961781, 34079125, 36089195]; WWC1 (BioGRID) [PMID 16684779]; XPC (IntAct/BioGRID) [PMID 25281560, 28514442, 33961781, 36089195]; XRCC1 (IntAct/BioGRID) [PMID 29568061, 33961781, 34079125]; XRCC5 (IntAct/DIP/BioGRID) [PMID 20080577, 20504901, 24463511, 26527279, 29568061, 34079125 and 1 more]; XRCC6 (IntAct/DIP/BioGRID) [PMID 20080577, 20504901, 21187428, 24463511, 25281560, 26527279 and 4 more]; YBX3 (BioGRID) [PMID 26527279]; YEATS4 (BioGRID) [PMID 29437725]; YPEL5 (BioGRID) [PMID 26527279]; YWHAB (BioGRID) [PMID 16246723, 25330109]; YWHAE (IntAct/BioGRID) [PMID 16246723, 19766566, 25330109]; YWHAG (BioGRID) [PMID 16246723, 25330109]; YWHAZ (IntAct/BioGRID) [PMID 16246723, 18418070, 19766566, 25330109]; YY1 (IntAct/BioGRID) [PMID 29568061, 36089195]; ZBTB10 (IntAct/BioGRID) [PMID 29568061, 36089195]; ZBTB24 (BioGRID) [PMID 32865561, 36089195]; ZBTB9 (BioGRID) [PMID 36089195]; ZC3H18 (BioGRID) [PMID 36089195]; ZC3H4 (IntAct/BioGRID) [PMID 29568061]; ZCCHC9 (BioGRID) [PMID 36089195]; ZDHHC17 (IntAct/BioGRID) [PMID 24705354]; ZEB2 (BioGRID) [PMID 36089195].
H3C11 interacts with ZFP1 (BioGRID) [PMID 36089195]; ZFP82 (BioGRID) [PMID 36089195]; ZFP91 (IntAct/BioGRID) [PMID 29568061, 36089195]; ZFR (IntAct/BioGRID) [PMID 29568061]; ZHX3 (BioGRID) [PMID 36089195]; ZKSCAN4 (IntAct/BioGRID) [PMID 29568061, 36089195]; ZKSCAN8 (IntAct/BioGRID) [PMID 29568061, 36089195]; ZMAT2 (IntAct/BioGRID) [PMID 25281560, 29568061, 34079125]; ZMYM2 (IntAct/BioGRID) [PMID 29568061, 36089195]; ZMYM3 (BioGRID) [PMID 36089195]; ZMYM4 (IntAct/BioGRID) [PMID 29568061, 36089195]; ZMYND11 (BioGRID) [PMID 26655721, 35705031]; ZMYND8 (BioGRID) [PMID 25593309, 26655721]; ZNF12 (BioGRID) [PMID 36089195]; ZNF131 (BioGRID) [PMID 36089195]; ZNF136 (BioGRID) [PMID 36089195]; ZNF146 (IntAct/BioGRID) [PMID 29568061, 36089195]; ZNF148 (BioGRID) [PMID 36089195]; ZNF174 (BioGRID) [PMID 36089195]; ZNF184 (BioGRID) [PMID 36089195]; ZNF226 (BioGRID) [PMID 36089195]; ZNF24 (BioGRID) [PMID 36089195]; ZNF257 (IntAct/BioGRID) [PMID 25281560]; ZNF280C (BioGRID) [PMID 34079125, 36089195]; ZNF280D (BioGRID) [PMID 34079125, 36089195].
H3C11 interacts with ZNF281 (IntAct/BioGRID) [PMID 29568061, 36089195]; ZNF292 (IntAct/BioGRID) [PMID 29568061, 36089195]; ZNF362 (BioGRID) [PMID 36089195]; ZNF384 (BioGRID) [PMID 36089195]; ZNF462 (BioGRID) [PMID 36089195]; ZNF512 (IntAct/BioGRID) [PMID 25281560, 29568061, 34079125, 36089195]; ZNF512B (IntAct/BioGRID) [PMID 25281560, 29568061, 34079125, 36089195]; ZNF521 (BioGRID) [PMID 31941781]; ZNF638 (IntAct/BioGRID) [PMID 29568061]; ZNF644 (IntAct/BioGRID) [PMID 29568061, 33961781, 34079125, 36089195]; ZNF680 (BioGRID) [PMID 36089195]; ZNF691 (IntAct/BioGRID) [PMID 29568061]; ZNF711 (IntAct/BioGRID) [PMID 25281560]; ZNF780A (IntAct/BioGRID) [PMID 29568061, 36089195]; ZNF8 (BioGRID) [PMID 36089195]; ZNF813 (BioGRID) [PMID 36089195]; ZNF830 (IntAct/BioGRID) [PMID 29568061]; ZNF845 (BioGRID) [PMID 36089195]; ZRANB1 (BioGRID) [PMID 35944360]; ZRANB2 (IntAct/BioGRID) [PMID 29568061]; ZSCAN18 (BioGRID) [PMID 36089195]; ZSCAN21 (IntAct/BioGRID) [PMID 29568061, 36089195]; ZSCAN26 (BioGRID) [PMID 36089195].
H3C11 is affected by double-stranded DNA (IntAct) [PMID 14681455, 21812398, 24311584].
H3C11 is in a complex with ACTB (CORUM) [PMID 17620012]; ASF1A (CORUM) [PMID 14718166, 15664198, 22407294]; ASF1B (CORUM) [PMID 14718166, 15664198]; BANF1 (CORUM) [PMID 17620012]; BANF2 (CORUM) [PMID 17620012]; C1QBP (CORUM) [PMID 17620012]; CDAN1 (CORUM) [PMID 22407294]; CHAF1A (CORUM) [PMID 14718166, 15664198]; CHAF1B (CORUM) [PMID 14718166, 15664198]; CHD4 (CORUM) [PMID 17620012]; CHEK2 (CORUM) [PMID 15664198]; CREBBP (CORUM) [PMID 15607978]; DNTT (CORUM) [PMID 12786946]; DNTTIP2 (CORUM) [PMID 12786946]; DPY30 (CORUM) [PMID 17620012]; EMD (CORUM) [PMID 17620012]; H1-1 (CORUM) [PMID 17620012]; H2AC20 (CORUM) [PMID 12786946]; H2AC4 (IntAct) [PMID 14681455, 21812398]; H2AC8 (IntAct) [PMID 14681455, 21812398]; H2AZ1 (IntAct) [PMID 14681455, 24311584]; H2AZ2 (IntAct) [PMID 14681455, 24311584]; H2BC11 (IntAct) [PMID 14681455, 21812398, 24311584]; H2BC21 (CORUM) [PMID 12786946]; H4C1 (IntAct/CORUM) [PMID 12786946, 14681455, 14718166, 15607978, 21812398, 22407294 and 2 more].
H3C11 is in a complex with H4C11 (IntAct/CORUM) [PMID 12786946, 14681455, 14718166, 15607978, 21812398, 22407294 and 2 more]; H4C12 (IntAct/CORUM) [PMID 12786946, 14681455, 14718166, 15607978, 21812398, 22407294 and 2 more]; H4C13 (IntAct/CORUM) [PMID 12786946, 14681455, 14718166, 15607978, 21812398, 22407294 and 2 more]; H4C14 (IntAct/CORUM) [PMID 12786946, 14681455, 14718166, 15607978, 21812398, 22407294 and 2 more]; H4C15 (IntAct/CORUM) [PMID 12786946, 14681455, 14718166, 15607978, 21812398, 22407294 and 2 more]; H4C16 (IntAct/CORUM) [PMID 12786946, 14681455, 14718166, 15607978, 21812398, 22407294 and 2 more]; H4C2 (IntAct/CORUM) [PMID 12786946, 14681455, 14718166, 15607978, 21812398, 22407294 and 2 more]; H4C3 (IntAct/CORUM) [PMID 12786946, 14681455, 14718166, 15607978, 21812398, 22407294 and 2 more]; H4C4 (IntAct/CORUM) [PMID 12786946, 14681455, 14718166, 15607978, 21812398, 22407294 and 2 more]; H4C5 (IntAct/CORUM) [PMID 12786946, 14681455, 14718166, 15607978, 21812398, 22407294 and 2 more]; H4C6 (IntAct/CORUM) [PMID 12786946, 14681455, 14718166, 15607978, 21812398, 22407294 and 2 more]; H4C8 (IntAct/CORUM) [PMID 12786946, 14681455, 14718166, 15607978, 21812398, 22407294 and 2 more]; H4C9 (IntAct/CORUM) [PMID 12786946, 14681455, 14718166, 15607978, 21812398, 22407294 and 2 more]; HAT1 (CORUM) [PMID 14718166]; HDAC1 (CORUM) [PMID 17620012]; HDAC3 (CORUM) [PMID 17620012]; HES1 (CORUM) [PMID 15607978]; HIRA (CORUM) [PMID 15664198]; HNRNPU (CORUM) [PMID 17620012]; IPO4 (CORUM) [PMID 14718166, 22407294]; KAT2B (CORUM) [PMID 15607978]; LMNA (CORUM) [PMID 17620012]; LMNB1 (CORUM) [PMID 17620012]; LMO7 (CORUM) [PMID 17620012]; MCM2 (CORUM) [PMID 17620012, 26186914].
H3C11 is in a complex with MCM4 (CORUM) [PMID 17620012]; MCM6 (CORUM) [PMID 17620012]; MED4 (CORUM) [PMID 17620012]; NASP (CORUM) [PMID 14718166, 15664198]; NMI (CORUM) [PMID 17620012]; NONO (CORUM) [PMID 15607978]; PARP1 (CORUM) [PMID 15607978]; POLR2A (CORUM) [PMID 15607978]; RB1 (CORUM) [PMID 17620012]; RBBP4 (CORUM) [PMID 14718166]; RBL1 (CORUM) [PMID 17620012]; RBL2 (CORUM) [PMID 17620012]; RCOR1 (CORUM) [PMID 17620012]; SAP130 (CORUM) [PMID 17620012]; SAP18 (CORUM) [PMID 17620012]; SMARCB1 (CORUM) [PMID 17620012]; SMARCC1 (CORUM) [PMID 17620012]; SMARCC2 (CORUM) [PMID 17620012]; SPTAN1 (CORUM) [PMID 17620012]; SRC (CORUM) [PMID 15607978]; SRSF1 (CORUM) [PMID 26186914]; ST13 (CORUM) [PMID 15664198]; TBL1XR1 (CORUM) [PMID 17620012]; TBL1Y (CORUM) [PMID 17620012]; TLE1 (CORUM) [PMID 9334241].
H3C11 is in a complex with TRIM28 (CORUM) [PMID 17620012].